Organism: Gallus gallus
Source: Gene Ontology annotations
Aspect: molecular function
Evidence codes: IBA biological aspect of ancestor; IEA electronic annotation

Genes annotated directly (1):
- AARS2 (alanyl-tRNA synthetase 2, mitochondrial): enables, IBA

Genes annotated directly: enables, IEA (9):
- AARSD1 (alanyl-tRNA synthetase domain containing 1)
- LOC107049913
- DTD2
- IARS2 (isoleucyl-tRNA synthetase 2, mitochondrial)
- LARS2 (leucyl-tRNA synthetase 2, mitochondrial)
- DTD1
- LARS (leucyl-tRNA synthetase)
- IARS (isoleucyl-tRNA synthetase)
- PRORSD1P (prolyl-tRNA synthetase associated domain containing 1, pseudogene)

GO term: aminoacyl-tRNA deacylase activity
The hydrolysis of an incorrectly aminoacylated tRNA.
Identifier: GO:0002161
Synonyms: aminoacyl-tRNA editing activity
Parent terms: is a carboxylic ester hydrolase activity; is a catalytic activity, acting on a tRNA; is a deacylase activity
Child terms with annotated genes: Ser-tRNA(Ala) deacylase activity (1); D-aminoacyl-tRNA deacylase activity (2); Gly-tRNA(Ala) deacylase activity (1); Ala-tRNA(Thr) deacylase activity (1)
